Organism: Homo sapiens
Source: Enrichr library PhenGenI Association 2021
Set type: genes mapped to variants associated with a trait
Resource: https://www.ncbi.nlm.nih.gov/gap/phegeni

Genes (10):
BNIP3P17 EBF1 EIF4EBP2P3 FTCDNL1 GNG12-AS1 MIR2113 RARG TNFRSF1A WLS ZNF486

Gene list: Anthracyclines
